# PMC10976354__F2

Organism: Homo sapiens
Source: Harmonizome dataset PFOCR Pathway Figure Associations 2024
Set type: pathway
Association: protein-pathway associations extracted from figures in published literature
Measurement: association by literature curation

KEGG enrichment analysis of the SGNI targets (Pathway Figure Optical Character Recognition, )

Genes (15):
- ACE (angiotensin I converting enzyme)
- JUN (Jun proto-oncogene, AP-1 transcription factor subunit)
- BID (BH3 interacting domain death agonist)
- DAXX (death domain associated protein)
- ATM (ATM serine/threonine kinase)
- PTEN (phosphatase and tensin homolog)
- BAX (BCL2 associated X, apoptosis regulator)
- CASP9 (caspase 9)
- RARA (retinoic acid receptor alpha)
- APP (amyloid beta precursor protein)
- CASP2 (caspase 2)
- AR (androgen receptor)
- CAD (carbamoyl-phosphate synthetase 2, aspartate transcarbamylase, and dihydroorotase)
- BCL2 (BCL2 apoptosis regulator)
- TNF (tumor necrosis factor)

Study: PMC10976354
Link: https://pfocr.wikipathways.org/figures/PMC10976354__F2.html
